# nuclear membrane (GO:0031965)

Organism: Homo sapiens
Source: miEAA, GO Annotations indirect mature

microRNAs (1803):
hsa-let-7a-2-3p hsa-let-7a-3p hsa-let-7a-5p hsa-let-7b-3p hsa-let-7b-5p hsa-let-7c-3p hsa-let-7c-5p hsa-let-7d-5p hsa-let-7e-5p hsa-let-7f-1-3p hsa-let-7f-2-3p hsa-let-7f-5p hsa-let-7g-3p hsa-let-7g-5p hsa-let-7i-5p hsa-miR-1-3p hsa-miR-1-5p hsa-miR-100-3p hsa-miR-100-5p hsa-miR-101-3p hsa-miR-103a-2-5p hsa-miR-103a-3p hsa-miR-106a-3p hsa-miR-106a-5p hsa-miR-106b-3p
hsa-miR-106b-5p hsa-miR-107 hsa-miR-10a-5p hsa-miR-10b-3p hsa-miR-10b-5p hsa-miR-1178-3p hsa-miR-1179 hsa-miR-1180-3p hsa-miR-1182 hsa-miR-1183 hsa-miR-1184 hsa-miR-1185-1-3p hsa-miR-1185-2-3p hsa-miR-1197 hsa-miR-1199-5p hsa-miR-1200 hsa-miR-1202 hsa-miR-1203 hsa-miR-1205 hsa-miR-1206 hsa-miR-1207-3p hsa-miR-1207-5p hsa-miR-122-5p hsa-miR-1224-3p hsa-miR-1224-5p
hsa-miR-1225-3p hsa-miR-1226-3p hsa-miR-1226-5p hsa-miR-1227-3p hsa-miR-1228-3p hsa-miR-1229-3p hsa-miR-1229-5p hsa-miR-122b-3p hsa-miR-122b-5p hsa-miR-1233-5p hsa-miR-1234-3p hsa-miR-1236-3p hsa-miR-1236-5p hsa-miR-1237-3p hsa-miR-1237-5p hsa-miR-1238-3p hsa-miR-1238-5p hsa-miR-124-3p hsa-miR-124-5p hsa-miR-1244 hsa-miR-1245b-5p hsa-miR-1246 hsa-miR-1247-3p hsa-miR-1248 hsa-miR-1249-5p
hsa-miR-1250-3p hsa-miR-1252-3p hsa-miR-1252-5p hsa-miR-1253 hsa-miR-1255a hsa-miR-1255b-2-3p hsa-miR-1255b-5p hsa-miR-1256 hsa-miR-1257 hsa-miR-1258 hsa-miR-125a-3p hsa-miR-125a-5p hsa-miR-125b-1-3p hsa-miR-125b-2-3p hsa-miR-125b-5p hsa-miR-126-3p hsa-miR-1260a hsa-miR-1260b hsa-miR-1263 hsa-miR-1264 hsa-miR-1265 hsa-miR-1266-5p hsa-miR-1267 hsa-miR-1268a hsa-miR-1268b
hsa-miR-1269a hsa-miR-1269b hsa-miR-127-5p hsa-miR-1271-5p hsa-miR-1272 hsa-miR-1273h-3p hsa-miR-1273h-5p hsa-miR-1275 hsa-miR-1277-5p hsa-miR-1278 hsa-miR-1279 hsa-miR-128-1-5p hsa-miR-128-2-5p hsa-miR-128-3p hsa-miR-1281 hsa-miR-1284 hsa-miR-1285-3p hsa-miR-1285-5p hsa-miR-1286 hsa-miR-1287-5p hsa-miR-1288-3p hsa-miR-1289 hsa-miR-129-1-3p hsa-miR-129-2-3p hsa-miR-129-5p
hsa-miR-1290 hsa-miR-1292-3p hsa-miR-1292-5p hsa-miR-1293 hsa-miR-1294 hsa-miR-1295b-3p hsa-miR-1295b-5p hsa-miR-1296-3p hsa-miR-1296-5p hsa-miR-1297 hsa-miR-1298-3p hsa-miR-1299 hsa-miR-1301-3p hsa-miR-1303 hsa-miR-1304-3p hsa-miR-1304-5p hsa-miR-1305 hsa-miR-1306-3p hsa-miR-1306-5p hsa-miR-1307-3p hsa-miR-130a-3p hsa-miR-130a-5p hsa-miR-130b-3p hsa-miR-130b-5p hsa-miR-132-3p
hsa-miR-132-5p hsa-miR-1321 hsa-miR-1323 hsa-miR-1324 hsa-miR-133a-3p hsa-miR-133b hsa-miR-134-5p hsa-miR-1343-3p hsa-miR-1343-5p hsa-miR-135a-5p hsa-miR-135b-5p hsa-miR-136-5p hsa-miR-137-3p hsa-miR-138-1-3p hsa-miR-138-2-3p hsa-miR-138-5p hsa-miR-139-5p hsa-miR-140-3p hsa-miR-140-5p hsa-miR-141-3p hsa-miR-141-5p hsa-miR-142-3p hsa-miR-142-5p hsa-miR-143-3p hsa-miR-143-5p
hsa-miR-144-3p hsa-miR-144-5p hsa-miR-145-3p hsa-miR-145-5p hsa-miR-1468-3p hsa-miR-146a-5p hsa-miR-146b-5p hsa-miR-1470 hsa-miR-1471 hsa-miR-147a hsa-miR-148a-3p hsa-miR-148a-5p hsa-miR-148b-3p hsa-miR-149-3p hsa-miR-149-5p hsa-miR-150-5p hsa-miR-151a-5p hsa-miR-152-3p hsa-miR-153-3p hsa-miR-153-5p hsa-miR-1537-5p hsa-miR-1539 hsa-miR-154-5p hsa-miR-155-3p hsa-miR-155-5p
hsa-miR-1587 hsa-miR-15a-3p hsa-miR-15a-5p hsa-miR-15b-3p hsa-miR-15b-5p hsa-miR-16-1-3p hsa-miR-16-2-3p hsa-miR-16-5p hsa-miR-17-3p hsa-miR-17-5p hsa-miR-181a-2-3p hsa-miR-181a-5p hsa-miR-181b-5p hsa-miR-181c-5p hsa-miR-181d-5p hsa-miR-182-5p hsa-miR-1825 hsa-miR-1827 hsa-miR-183-5p hsa-miR-184 hsa-miR-185-5p hsa-miR-186-3p hsa-miR-186-5p hsa-miR-187-5p hsa-miR-188-3p
hsa-miR-188-5p hsa-miR-18a-3p hsa-miR-18a-5p hsa-miR-18b-3p hsa-miR-18b-5p hsa-miR-1908-5p hsa-miR-1909-3p hsa-miR-190a-3p hsa-miR-190b-5p hsa-miR-191-3p hsa-miR-191-5p hsa-miR-1910-3p hsa-miR-1910-5p hsa-miR-1912-3p hsa-miR-1913 hsa-miR-1914-3p hsa-miR-1914-5p hsa-miR-1915-3p hsa-miR-1915-5p hsa-miR-192-3p hsa-miR-192-5p hsa-miR-193a-3p hsa-miR-193a-5p hsa-miR-193b-3p hsa-miR-193b-5p
hsa-miR-194-3p hsa-miR-195-3p hsa-miR-195-5p hsa-miR-196a-3p hsa-miR-196a-5p hsa-miR-196b-5p hsa-miR-197-3p hsa-miR-197-5p hsa-miR-1976 hsa-miR-198 hsa-miR-199a-3p hsa-miR-199a-5p hsa-miR-199b-3p hsa-miR-199b-5p hsa-miR-19a-3p hsa-miR-19b-3p hsa-miR-200a-3p hsa-miR-200b-3p hsa-miR-200c-3p hsa-miR-202-3p hsa-miR-203a-3p hsa-miR-203a-5p hsa-miR-203b-3p hsa-miR-204-3p hsa-miR-204-5p
hsa-miR-205-3p hsa-miR-205-5p hsa-miR-2054 hsa-miR-206 hsa-miR-208a-3p hsa-miR-208a-5p hsa-miR-208b-3p hsa-miR-208b-5p hsa-miR-20a-3p hsa-miR-20a-5p hsa-miR-20b-3p hsa-miR-20b-5p hsa-miR-21-3p hsa-miR-21-5p hsa-miR-210-3p hsa-miR-211-3p hsa-miR-211-5p hsa-miR-2110 hsa-miR-2113 hsa-miR-2114-3p hsa-miR-2115-3p hsa-miR-2115-5p hsa-miR-2116-5p hsa-miR-2117 hsa-miR-212-3p
hsa-miR-214-3p hsa-miR-214-5p hsa-miR-215-3p hsa-miR-215-5p hsa-miR-216a-3p hsa-miR-216a-5p hsa-miR-216b-3p hsa-miR-216b-5p hsa-miR-217-5p hsa-miR-218-5p hsa-miR-219a-5p hsa-miR-219b-3p hsa-miR-22-3p hsa-miR-221-3p hsa-miR-221-5p hsa-miR-222-3p hsa-miR-222-5p hsa-miR-223-3p hsa-miR-223-5p hsa-miR-224-3p hsa-miR-224-5p hsa-miR-2276-3p hsa-miR-2278 hsa-miR-2355-5p hsa-miR-2392
hsa-miR-23a-3p hsa-miR-23a-5p hsa-miR-23b-3p hsa-miR-23b-5p hsa-miR-23c hsa-miR-24-2-5p hsa-miR-24-3p hsa-miR-2467-3p hsa-miR-2467-5p hsa-miR-25-3p hsa-miR-25-5p hsa-miR-2681-3p hsa-miR-2681-5p hsa-miR-2682-3p hsa-miR-2682-5p hsa-miR-26a-1-3p hsa-miR-26a-5p hsa-miR-26b-5p hsa-miR-27a-3p hsa-miR-27a-5p hsa-miR-27b-3p hsa-miR-27b-5p hsa-miR-28-5p hsa-miR-296-3p hsa-miR-297
hsa-miR-298 hsa-miR-299-3p hsa-miR-299-5p hsa-miR-29a-3p hsa-miR-29a-5p hsa-miR-29b-1-5p hsa-miR-29b-2-5p hsa-miR-29b-3p hsa-miR-29c-3p hsa-miR-300 hsa-miR-301a-3p hsa-miR-301b-3p hsa-miR-302a-3p hsa-miR-302a-5p hsa-miR-302b-3p hsa-miR-302b-5p hsa-miR-302c-3p hsa-miR-302c-5p hsa-miR-302d-3p hsa-miR-302d-5p hsa-miR-302e hsa-miR-302f hsa-miR-3065-3p hsa-miR-3074-3p hsa-miR-3074-5p
hsa-miR-30a-3p hsa-miR-30a-5p hsa-miR-30b-3p hsa-miR-30b-5p hsa-miR-30c-1-3p hsa-miR-30c-2-3p hsa-miR-30c-5p hsa-miR-30d-3p hsa-miR-30d-5p hsa-miR-30e-3p hsa-miR-30e-5p hsa-miR-31-3p hsa-miR-31-5p hsa-miR-3115 hsa-miR-3118 hsa-miR-3119 hsa-miR-3120-3p hsa-miR-3120-5p hsa-miR-3122 hsa-miR-3123 hsa-miR-3124-3p hsa-miR-3125 hsa-miR-3126-3p hsa-miR-3127-3p hsa-miR-3127-5p
hsa-miR-3128 hsa-miR-3129-3p hsa-miR-3129-5p hsa-miR-3132 hsa-miR-3133 hsa-miR-3134 hsa-miR-3135a hsa-miR-3135b hsa-miR-3136-3p hsa-miR-3136-5p hsa-miR-3137 hsa-miR-3139 hsa-miR-3140-3p hsa-miR-3140-5p hsa-miR-3141 hsa-miR-3142 hsa-miR-3143 hsa-miR-3144-5p hsa-miR-3145-3p hsa-miR-3146 hsa-miR-3148 hsa-miR-3149 hsa-miR-3150a-3p hsa-miR-3150b-3p hsa-miR-3151-3p
hsa-miR-3152-3p hsa-miR-3153 hsa-miR-3154 hsa-miR-3156-3p hsa-miR-3157-5p hsa-miR-3158-3p hsa-miR-3158-5p hsa-miR-3159 hsa-miR-3160-3p hsa-miR-3160-5p hsa-miR-3161 hsa-miR-3162-3p hsa-miR-3162-5p hsa-miR-3163 hsa-miR-3166 hsa-miR-3167 hsa-miR-3170 hsa-miR-3173-3p hsa-miR-3174 hsa-miR-3175 hsa-miR-3177-5p hsa-miR-3179 hsa-miR-3180-5p hsa-miR-3184-3p hsa-miR-3184-5p
hsa-miR-3185 hsa-miR-3187-3p hsa-miR-3187-5p hsa-miR-3188 hsa-miR-3189-5p hsa-miR-3190-3p hsa-miR-3190-5p hsa-miR-3191-3p hsa-miR-3191-5p hsa-miR-3192-3p hsa-miR-3192-5p hsa-miR-3194-3p hsa-miR-3194-5p hsa-miR-3195 hsa-miR-3198 hsa-miR-3199 hsa-miR-32-3p hsa-miR-32-5p hsa-miR-3200-3p hsa-miR-3200-5p hsa-miR-3201 hsa-miR-3202 hsa-miR-320a-3p hsa-miR-320b hsa-miR-320c
hsa-miR-320d hsa-miR-320e hsa-miR-323a-3p hsa-miR-323a-5p hsa-miR-323b-3p hsa-miR-324-3p hsa-miR-324-5p hsa-miR-326 hsa-miR-328-3p hsa-miR-329-3p hsa-miR-329-5p hsa-miR-330-3p hsa-miR-330-5p hsa-miR-331-3p hsa-miR-331-5p hsa-miR-335-3p hsa-miR-335-5p hsa-miR-338-3p hsa-miR-339-3p hsa-miR-339-5p hsa-miR-33a-3p hsa-miR-33a-5p hsa-miR-33b-5p hsa-miR-340-3p hsa-miR-340-5p
hsa-miR-342-3p hsa-miR-342-5p hsa-miR-34a-3p hsa-miR-34a-5p hsa-miR-34b-3p hsa-miR-34b-5p hsa-miR-34c-5p hsa-miR-3606-3p hsa-miR-3606-5p hsa-miR-3609 hsa-miR-361-3p hsa-miR-361-5p hsa-miR-3611 hsa-miR-3612 hsa-miR-3613-3p hsa-miR-3613-5p hsa-miR-3614-3p hsa-miR-3614-5p hsa-miR-3616-3p hsa-miR-3617-5p hsa-miR-3619-5p hsa-miR-362-3p hsa-miR-3620-3p hsa-miR-3620-5p hsa-miR-3622a-3p
hsa-miR-3622a-5p hsa-miR-3622b-3p hsa-miR-3622b-5p hsa-miR-363-3p hsa-miR-363-5p hsa-miR-3646 hsa-miR-3650 hsa-miR-3651 hsa-miR-3652 hsa-miR-3655 hsa-miR-3658 hsa-miR-3659 hsa-miR-365a-3p hsa-miR-365a-5p hsa-miR-365b-5p hsa-miR-3660 hsa-miR-3662 hsa-miR-3663-3p hsa-miR-3663-5p hsa-miR-3664-3p hsa-miR-3664-5p hsa-miR-3665 hsa-miR-3666 hsa-miR-3667-3p hsa-miR-3667-5p
hsa-miR-367-3p hsa-miR-367-5p hsa-miR-3671 hsa-miR-3672 hsa-miR-3674 hsa-miR-3675-3p hsa-miR-3675-5p hsa-miR-3677-5p hsa-miR-3678-3p hsa-miR-3679-3p hsa-miR-3680-5p hsa-miR-3681-3p hsa-miR-3681-5p hsa-miR-3682-3p hsa-miR-3682-5p hsa-miR-3684 hsa-miR-3686 hsa-miR-3688-3p hsa-miR-3689a-3p hsa-miR-3689b-3p hsa-miR-3689c hsa-miR-3689d hsa-miR-369-3p hsa-miR-3691-3p hsa-miR-3691-5p
hsa-miR-3692-3p hsa-miR-370-3p hsa-miR-370-5p hsa-miR-3714 hsa-miR-371a-5p hsa-miR-371b-5p hsa-miR-372-3p hsa-miR-372-5p hsa-miR-373-3p hsa-miR-373-5p hsa-miR-374a-3p hsa-miR-374a-5p hsa-miR-374b-3p hsa-miR-374b-5p hsa-miR-374c-5p hsa-miR-375-3p hsa-miR-376a-2-5p hsa-miR-376a-3p hsa-miR-376a-5p hsa-miR-376b-3p hsa-miR-376b-5p hsa-miR-376c-3p hsa-miR-376c-5p hsa-miR-377-3p hsa-miR-377-5p
hsa-miR-378a-3p hsa-miR-378a-5p hsa-miR-378b hsa-miR-378c hsa-miR-378d hsa-miR-378e hsa-miR-378f hsa-miR-378g hsa-miR-378h hsa-miR-378i hsa-miR-380-5p hsa-miR-381-3p hsa-miR-382-3p hsa-miR-382-5p hsa-miR-383-3p hsa-miR-383-5p hsa-miR-3907 hsa-miR-3908 hsa-miR-3910 hsa-miR-3911 hsa-miR-3913-3p hsa-miR-3913-5p hsa-miR-3915 hsa-miR-3916 hsa-miR-3918
hsa-miR-3919 hsa-miR-3920 hsa-miR-3922-5p hsa-miR-3924 hsa-miR-3925-3p hsa-miR-3925-5p hsa-miR-3926 hsa-miR-3927-3p hsa-miR-3928-3p hsa-miR-3929 hsa-miR-3934-3p hsa-miR-3934-5p hsa-miR-3935 hsa-miR-3937 hsa-miR-3940-5p hsa-miR-3941 hsa-miR-3942-3p hsa-miR-3942-5p hsa-miR-3943 hsa-miR-3944-5p hsa-miR-3972 hsa-miR-3973 hsa-miR-3974 hsa-miR-3975 hsa-miR-3976
hsa-miR-3977 hsa-miR-3978 hsa-miR-409-3p hsa-miR-410-3p hsa-miR-411-5p hsa-miR-412-3p hsa-miR-421 hsa-miR-422a hsa-miR-423-3p hsa-miR-423-5p hsa-miR-424-5p hsa-miR-425-3p hsa-miR-4251 hsa-miR-4252 hsa-miR-4254 hsa-miR-4255 hsa-miR-4257 hsa-miR-4258 hsa-miR-4260 hsa-miR-4261 hsa-miR-4262 hsa-miR-4263 hsa-miR-4264 hsa-miR-4266 hsa-miR-4267
hsa-miR-4269 hsa-miR-4270 hsa-miR-4271 hsa-miR-4273 hsa-miR-4274 hsa-miR-4275 hsa-miR-4276 hsa-miR-4277 hsa-miR-4279 hsa-miR-4280 hsa-miR-4282 hsa-miR-4284 hsa-miR-4286 hsa-miR-4287 hsa-miR-4289 hsa-miR-429 hsa-miR-4290 hsa-miR-4291 hsa-miR-4293 hsa-miR-4294 hsa-miR-4295 hsa-miR-4297 hsa-miR-4300 hsa-miR-4301 hsa-miR-4302
hsa-miR-4303 hsa-miR-4306 hsa-miR-4307 hsa-miR-4309 hsa-miR-431-3p hsa-miR-431-5p hsa-miR-4310 hsa-miR-4311 hsa-miR-4312 hsa-miR-4314 hsa-miR-4315 hsa-miR-4316 hsa-miR-4318 hsa-miR-432-3p hsa-miR-432-5p hsa-miR-4320 hsa-miR-4322 hsa-miR-4323 hsa-miR-4324 hsa-miR-4325 hsa-miR-4327 hsa-miR-4328 hsa-miR-433-3p hsa-miR-4421 hsa-miR-4423-3p
hsa-miR-4423-5p hsa-miR-4424 hsa-miR-4426 hsa-miR-4428 hsa-miR-4429 hsa-miR-4430 hsa-miR-4433a-3p hsa-miR-4433b-3p hsa-miR-4434 hsa-miR-4435 hsa-miR-4436a hsa-miR-4436b-3p hsa-miR-4436b-5p hsa-miR-4437 hsa-miR-4438 hsa-miR-4439 hsa-miR-4441 hsa-miR-4444 hsa-miR-4446-5p hsa-miR-4447 hsa-miR-4448 hsa-miR-4450 hsa-miR-4451 hsa-miR-4453 hsa-miR-4455
hsa-miR-4457 hsa-miR-4458 hsa-miR-4460 hsa-miR-4464 hsa-miR-4465 hsa-miR-4467 hsa-miR-4468 hsa-miR-4469 hsa-miR-4471 hsa-miR-4472 hsa-miR-4474-3p hsa-miR-4474-5p hsa-miR-4475 hsa-miR-4476 hsa-miR-4477a hsa-miR-4477b hsa-miR-4478 hsa-miR-448 hsa-miR-4480 hsa-miR-4481 hsa-miR-4482-3p hsa-miR-4483 hsa-miR-4484 hsa-miR-4485-5p hsa-miR-4486
hsa-miR-4487 hsa-miR-4488 hsa-miR-4491 hsa-miR-4492 hsa-miR-4493 hsa-miR-4494 hsa-miR-4495 hsa-miR-4496 hsa-miR-4498 hsa-miR-449a hsa-miR-449b-3p hsa-miR-449b-5p hsa-miR-449c-3p hsa-miR-449c-5p hsa-miR-4500 hsa-miR-4501 hsa-miR-4503 hsa-miR-4504 hsa-miR-4505 hsa-miR-4506 hsa-miR-4507 hsa-miR-450a-1-3p hsa-miR-450a-2-3p hsa-miR-450a-5p hsa-miR-450b-3p
hsa-miR-450b-5p hsa-miR-4510 hsa-miR-4511 hsa-miR-4512 hsa-miR-4514 hsa-miR-4515 hsa-miR-4516 hsa-miR-4517 hsa-miR-4518 hsa-miR-4519 hsa-miR-451a hsa-miR-451b hsa-miR-452-3p hsa-miR-4520-2-3p hsa-miR-4520-3p hsa-miR-4520-5p hsa-miR-4521 hsa-miR-4522 hsa-miR-4524a-3p hsa-miR-4524a-5p hsa-miR-4524b-3p hsa-miR-4524b-5p hsa-miR-4525 hsa-miR-4529-3p hsa-miR-4529-5p
hsa-miR-4530 hsa-miR-4531 hsa-miR-4533 hsa-miR-4534 hsa-miR-4535 hsa-miR-4536-5p hsa-miR-4537 hsa-miR-4538 hsa-miR-4539 hsa-miR-454-3p hsa-miR-455-3p hsa-miR-4632-5p hsa-miR-4638-3p hsa-miR-4638-5p hsa-miR-4639-3p hsa-miR-4639-5p hsa-miR-4640-5p hsa-miR-4642 hsa-miR-4643 hsa-miR-4644 hsa-miR-4645-5p hsa-miR-4646-5p hsa-miR-4647 hsa-miR-4648 hsa-miR-4649-3p
hsa-miR-4650-5p hsa-miR-4651 hsa-miR-4652-3p hsa-miR-4652-5p hsa-miR-4654 hsa-miR-4656 hsa-miR-4657 hsa-miR-4659a-3p hsa-miR-4659b-3p hsa-miR-466 hsa-miR-4660 hsa-miR-4662a-5p hsa-miR-4662b hsa-miR-4664-5p hsa-miR-4665-5p hsa-miR-4666a-3p hsa-miR-4666a-5p hsa-miR-4667-3p hsa-miR-4667-5p hsa-miR-4668-3p hsa-miR-4668-5p hsa-miR-4671-3p hsa-miR-4671-5p hsa-miR-4672 hsa-miR-4673
hsa-miR-4674 hsa-miR-4675 hsa-miR-4676-5p hsa-miR-4677-3p hsa-miR-4679 hsa-miR-4680-5p hsa-miR-4682 hsa-miR-4683 hsa-miR-4684-3p hsa-miR-4684-5p hsa-miR-4685-3p hsa-miR-4685-5p hsa-miR-4687-5p hsa-miR-4688 hsa-miR-4689 hsa-miR-4691-3p hsa-miR-4691-5p hsa-miR-4692 hsa-miR-4693-3p hsa-miR-4693-5p hsa-miR-4694-3p hsa-miR-4694-5p hsa-miR-4695-3p hsa-miR-4695-5p hsa-miR-4696
hsa-miR-4697-3p hsa-miR-4697-5p hsa-miR-4698 hsa-miR-4699-3p hsa-miR-4699-5p hsa-miR-4700-3p hsa-miR-4700-5p hsa-miR-4701-5p hsa-miR-4703-5p hsa-miR-4704-3p hsa-miR-4707-3p hsa-miR-4707-5p hsa-miR-4708-3p hsa-miR-4708-5p hsa-miR-4709-3p hsa-miR-4710 hsa-miR-4711-5p hsa-miR-4712-3p hsa-miR-4712-5p hsa-miR-4713-3p hsa-miR-4713-5p hsa-miR-4714-3p hsa-miR-4715-3p hsa-miR-4716-3p hsa-miR-4716-5p
hsa-miR-4717-3p hsa-miR-4719 hsa-miR-4720-3p hsa-miR-4721 hsa-miR-4722-3p hsa-miR-4722-5p hsa-miR-4723-5p hsa-miR-4724-5p hsa-miR-4725-3p hsa-miR-4725-5p hsa-miR-4726-3p hsa-miR-4726-5p hsa-miR-4727-3p hsa-miR-4727-5p hsa-miR-4728-3p hsa-miR-4728-5p hsa-miR-4729 hsa-miR-4730 hsa-miR-4731-3p hsa-miR-4731-5p hsa-miR-4732-3p hsa-miR-4732-5p hsa-miR-4733-3p hsa-miR-4735-3p hsa-miR-4735-5p
hsa-miR-4736 hsa-miR-4737 hsa-miR-4738-3p hsa-miR-4738-5p hsa-miR-4739 hsa-miR-4740-3p hsa-miR-4740-5p hsa-miR-4741 hsa-miR-4742-3p hsa-miR-4742-5p hsa-miR-4743-3p hsa-miR-4744 hsa-miR-4745-5p hsa-miR-4747-5p hsa-miR-4748 hsa-miR-4752 hsa-miR-4753-3p hsa-miR-4753-5p hsa-miR-4755-3p hsa-miR-4755-5p hsa-miR-4756-5p hsa-miR-4757-3p hsa-miR-4757-5p hsa-miR-4758-3p hsa-miR-4758-5p
hsa-miR-4760-3p hsa-miR-4760-5p hsa-miR-4761-5p hsa-miR-4762-3p hsa-miR-4762-5p hsa-miR-4763-3p hsa-miR-4763-5p hsa-miR-4765 hsa-miR-4766-5p hsa-miR-4768-3p hsa-miR-4768-5p hsa-miR-4769-3p hsa-miR-4769-5p hsa-miR-4770 hsa-miR-4771 hsa-miR-4772-3p hsa-miR-4772-5p hsa-miR-4775 hsa-miR-4776-3p hsa-miR-4778-3p hsa-miR-4778-5p hsa-miR-4779 hsa-miR-4780 hsa-miR-4781-3p hsa-miR-4781-5p
hsa-miR-4782-3p hsa-miR-4782-5p hsa-miR-4784 hsa-miR-4786-3p hsa-miR-4786-5p hsa-miR-4789-3p hsa-miR-4789-5p hsa-miR-4790-3p hsa-miR-4791 hsa-miR-4793-3p hsa-miR-4793-5p hsa-miR-4794 hsa-miR-4795-3p hsa-miR-4795-5p hsa-miR-4796-3p hsa-miR-4797-3p hsa-miR-4797-5p hsa-miR-4798-3p hsa-miR-4799-5p hsa-miR-4800-3p hsa-miR-4801 hsa-miR-4802-3p hsa-miR-4803 hsa-miR-4804-3p hsa-miR-483-3p
hsa-miR-483-5p hsa-miR-484 hsa-miR-485-3p hsa-miR-485-5p hsa-miR-486-3p hsa-miR-486-5p hsa-miR-488-3p hsa-miR-488-5p hsa-miR-489-3p hsa-miR-490-3p hsa-miR-490-5p hsa-miR-491-5p hsa-miR-492 hsa-miR-493-3p hsa-miR-493-5p hsa-miR-494-3p hsa-miR-495-3p hsa-miR-496 hsa-miR-497-3p hsa-miR-497-5p hsa-miR-498-5p hsa-miR-499a-3p hsa-miR-499a-5p hsa-miR-499b-3p hsa-miR-5000-3p
hsa-miR-5000-5p hsa-miR-5001-3p hsa-miR-5001-5p hsa-miR-5003-5p hsa-miR-5004-5p hsa-miR-5006-3p hsa-miR-5006-5p hsa-miR-5007-3p hsa-miR-5007-5p hsa-miR-5008-3p hsa-miR-5009-3p hsa-miR-5009-5p hsa-miR-500a-3p hsa-miR-500a-5p hsa-miR-500b-3p hsa-miR-501-5p hsa-miR-5010-3p hsa-miR-5010-5p hsa-miR-5011-3p hsa-miR-5011-5p hsa-miR-503-3p hsa-miR-503-5p hsa-miR-504-3p hsa-miR-5047 hsa-miR-505-3p
hsa-miR-505-5p hsa-miR-506-3p hsa-miR-506-5p hsa-miR-508-5p hsa-miR-5088-3p hsa-miR-5088-5p hsa-miR-5089-3p hsa-miR-5089-5p hsa-miR-5090 hsa-miR-5093 hsa-miR-5094 hsa-miR-510-5p hsa-miR-511-3p hsa-miR-511-5p hsa-miR-512-3p hsa-miR-512-5p hsa-miR-513a-3p hsa-miR-513a-5p hsa-miR-513b-3p hsa-miR-513b-5p hsa-miR-513c-3p hsa-miR-513c-5p hsa-miR-514a-3p hsa-miR-514a-5p hsa-miR-514b-3p
hsa-miR-514b-5p hsa-miR-516a-3p hsa-miR-516b-3p hsa-miR-516b-5p hsa-miR-517-5p hsa-miR-5186 hsa-miR-5187-5p hsa-miR-5189-5p hsa-miR-518a-5p hsa-miR-5191 hsa-miR-5192 hsa-miR-5194 hsa-miR-5195-3p hsa-miR-5196-3p hsa-miR-5196-5p hsa-miR-5197-3p hsa-miR-5197-5p hsa-miR-519a-3p hsa-miR-519b-3p hsa-miR-519c-3p hsa-miR-519d-3p hsa-miR-519d-5p hsa-miR-520a-3p hsa-miR-520a-5p hsa-miR-520b-3p
hsa-miR-520c-3p hsa-miR-520d-3p hsa-miR-520d-5p hsa-miR-520e-3p hsa-miR-520g-3p hsa-miR-520h hsa-miR-522-3p hsa-miR-524-3p hsa-miR-524-5p hsa-miR-525-3p hsa-miR-525-5p hsa-miR-526b-3p hsa-miR-526b-5p hsa-miR-527 hsa-miR-532-3p hsa-miR-532-5p hsa-miR-539-3p hsa-miR-539-5p hsa-miR-541-3p hsa-miR-541-5p hsa-miR-542-3p hsa-miR-543 hsa-miR-544a hsa-miR-544b hsa-miR-545-3p
hsa-miR-545-5p hsa-miR-548a-5p hsa-miR-548aa hsa-miR-548ab hsa-miR-548ac hsa-miR-548ad-5p hsa-miR-548ae-3p hsa-miR-548ae-5p hsa-miR-548ag hsa-miR-548ah-3p hsa-miR-548ah-5p hsa-miR-548ai hsa-miR-548aj-3p hsa-miR-548aj-5p hsa-miR-548ak hsa-miR-548am-3p hsa-miR-548am-5p hsa-miR-548an hsa-miR-548ao-5p hsa-miR-548ap-3p hsa-miR-548ap-5p hsa-miR-548aq-3p hsa-miR-548aq-5p hsa-miR-548ar-5p hsa-miR-548as-3p
hsa-miR-548as-5p hsa-miR-548at-5p hsa-miR-548au-5p hsa-miR-548av-3p hsa-miR-548aw hsa-miR-548ax hsa-miR-548ay-5p hsa-miR-548az-5p hsa-miR-548b-3p hsa-miR-548b-5p hsa-miR-548ba hsa-miR-548bb-3p hsa-miR-548bb-5p hsa-miR-548c-3p hsa-miR-548c-5p hsa-miR-548d-3p hsa-miR-548d-5p hsa-miR-548e-5p hsa-miR-548f-5p hsa-miR-548g-3p hsa-miR-548g-5p hsa-miR-548h-3p hsa-miR-548h-5p hsa-miR-548i hsa-miR-548j-3p
hsa-miR-548j-5p hsa-miR-548l hsa-miR-548m hsa-miR-548n hsa-miR-548o-3p hsa-miR-548o-5p hsa-miR-548p hsa-miR-548s hsa-miR-548t-3p hsa-miR-548t-5p hsa-miR-548u hsa-miR-548v hsa-miR-548w hsa-miR-548x-3p hsa-miR-548x-5p hsa-miR-548y hsa-miR-548z hsa-miR-549a-3p hsa-miR-550a-3p hsa-miR-550b-2-5p hsa-miR-551b-5p hsa-miR-552-3p hsa-miR-552-5p hsa-miR-555 hsa-miR-556-3p
hsa-miR-5571-5p hsa-miR-5572 hsa-miR-5579-3p hsa-miR-5579-5p hsa-miR-558 hsa-miR-5580-3p hsa-miR-5581-3p hsa-miR-5581-5p hsa-miR-5582-3p hsa-miR-5582-5p hsa-miR-5583-3p hsa-miR-5583-5p hsa-miR-5584-3p hsa-miR-5585-3p hsa-miR-5586-3p hsa-miR-5586-5p hsa-miR-5589-3p hsa-miR-5589-5p hsa-miR-559 hsa-miR-5590-3p hsa-miR-5590-5p hsa-miR-5591-3p hsa-miR-5591-5p hsa-miR-561-3p hsa-miR-561-5p
hsa-miR-562 hsa-miR-563 hsa-miR-564 hsa-miR-567 hsa-miR-568 hsa-miR-5680 hsa-miR-5681a hsa-miR-5687 hsa-miR-5688 hsa-miR-5689 hsa-miR-569 hsa-miR-5690 hsa-miR-5691 hsa-miR-5692a hsa-miR-5692b hsa-miR-5692c hsa-miR-5693 hsa-miR-5696 hsa-miR-5697 hsa-miR-5698 hsa-miR-5699-3p hsa-miR-5699-5p hsa-miR-570-3p hsa-miR-570-5p hsa-miR-5700
hsa-miR-5701 hsa-miR-5703 hsa-miR-5705 hsa-miR-5706 hsa-miR-574-5p hsa-miR-575 hsa-miR-577 hsa-miR-578 hsa-miR-5787 hsa-miR-579-3p hsa-miR-580-5p hsa-miR-581 hsa-miR-582-3p hsa-miR-582-5p hsa-miR-583 hsa-miR-584-3p hsa-miR-585-3p hsa-miR-586 hsa-miR-587 hsa-miR-588 hsa-miR-589-5p hsa-miR-590-3p hsa-miR-590-5p hsa-miR-593-3p hsa-miR-595
hsa-miR-598-3p hsa-miR-599 hsa-miR-600 hsa-miR-603 hsa-miR-604 hsa-miR-605-3p hsa-miR-605-5p hsa-miR-606 hsa-miR-607 hsa-miR-6074 hsa-miR-6076 hsa-miR-6077 hsa-miR-6079 hsa-miR-608 hsa-miR-6080 hsa-miR-6081 hsa-miR-6083 hsa-miR-6085 hsa-miR-6086 hsa-miR-6088 hsa-miR-6090 hsa-miR-610 hsa-miR-612 hsa-miR-6124 hsa-miR-6125
hsa-miR-6127 hsa-miR-6129 hsa-miR-613 hsa-miR-6130 hsa-miR-6131 hsa-miR-6132 hsa-miR-6133 hsa-miR-6134 hsa-miR-615-3p hsa-miR-615-5p hsa-miR-616-3p hsa-miR-616-5p hsa-miR-6165 hsa-miR-619-3p hsa-miR-619-5p hsa-miR-622 hsa-miR-623 hsa-miR-624-3p hsa-miR-624-5p hsa-miR-625-5p hsa-miR-627-3p hsa-miR-627-5p hsa-miR-629-3p hsa-miR-629-5p hsa-miR-630
hsa-miR-634 hsa-miR-635 hsa-miR-636 hsa-miR-637 hsa-miR-638 hsa-miR-640 hsa-miR-641 hsa-miR-642a-3p hsa-miR-642b-3p hsa-miR-644a hsa-miR-645 hsa-miR-646 hsa-miR-647 hsa-miR-649 hsa-miR-6499-3p hsa-miR-650 hsa-miR-6500-3p hsa-miR-6501-3p hsa-miR-6501-5p hsa-miR-6504-3p hsa-miR-6505-5p hsa-miR-6506-5p hsa-miR-6507-3p hsa-miR-6507-5p hsa-miR-6508-3p
hsa-miR-6508-5p hsa-miR-6509-3p hsa-miR-6509-5p hsa-miR-651-3p hsa-miR-651-5p hsa-miR-6510-5p hsa-miR-6511a-3p hsa-miR-6511a-5p hsa-miR-6511b-3p hsa-miR-6511b-5p hsa-miR-6512-3p hsa-miR-6512-5p hsa-miR-6513-3p hsa-miR-6513-5p hsa-miR-6514-3p hsa-miR-6514-5p hsa-miR-6515-3p hsa-miR-6516-5p hsa-miR-652-3p hsa-miR-654-3p hsa-miR-654-5p hsa-miR-655-3p hsa-miR-655-5p hsa-miR-656-3p hsa-miR-657
hsa-miR-658 hsa-miR-659-5p hsa-miR-660-3p hsa-miR-660-5p hsa-miR-661 hsa-miR-663a hsa-miR-663b hsa-miR-664a-3p hsa-miR-664a-5p hsa-miR-664b-3p hsa-miR-665 hsa-miR-668-3p hsa-miR-670-3p hsa-miR-671-5p hsa-miR-6715a-3p hsa-miR-6715b-5p hsa-miR-6716-5p hsa-miR-6720-5p hsa-miR-6721-5p hsa-miR-6722-3p hsa-miR-6726-5p hsa-miR-6727-3p hsa-miR-6728-3p hsa-miR-6729-3p hsa-miR-6730-3p
hsa-miR-6730-5p hsa-miR-6731-5p hsa-miR-6732-3p hsa-miR-6733-3p hsa-miR-6733-5p hsa-miR-6734-5p hsa-miR-6735-3p hsa-miR-6735-5p hsa-miR-6736-3p hsa-miR-6737-3p hsa-miR-6737-5p hsa-miR-6738-3p hsa-miR-6738-5p hsa-miR-6739-3p hsa-miR-6739-5p hsa-miR-6741-3p hsa-miR-6742-3p hsa-miR-6742-5p hsa-miR-6743-5p hsa-miR-6744-3p hsa-miR-6744-5p hsa-miR-6745 hsa-miR-6746-5p hsa-miR-6747-3p hsa-miR-6747-5p
hsa-miR-6748-5p hsa-miR-6749-3p hsa-miR-6750-3p hsa-miR-6751-3p hsa-miR-6751-5p hsa-miR-6752-3p hsa-miR-6752-5p hsa-miR-6753-5p hsa-miR-6754-3p hsa-miR-6754-5p hsa-miR-6755-3p hsa-miR-6755-5p hsa-miR-6756-3p hsa-miR-6756-5p hsa-miR-6757-3p hsa-miR-6757-5p hsa-miR-6758-3p hsa-miR-6758-5p hsa-miR-6759-5p hsa-miR-6760-5p hsa-miR-6761-5p hsa-miR-6762-3p hsa-miR-6762-5p hsa-miR-6763-5p hsa-miR-6764-5p
hsa-miR-6765-3p hsa-miR-6765-5p hsa-miR-6766-3p hsa-miR-6766-5p hsa-miR-6768-3p hsa-miR-6768-5p hsa-miR-6769a-3p hsa-miR-6769a-5p hsa-miR-6769b-5p hsa-miR-6770-5p hsa-miR-6771-3p hsa-miR-6771-5p hsa-miR-6772-3p hsa-miR-6773-3p hsa-miR-6774-5p hsa-miR-6775-5p hsa-miR-6776-3p hsa-miR-6777-3p hsa-miR-6777-5p hsa-miR-6778-3p hsa-miR-6778-5p hsa-miR-6779-3p hsa-miR-6779-5p hsa-miR-6780a-5p hsa-miR-6780b-3p
hsa-miR-6780b-5p hsa-miR-6781-3p hsa-miR-6782-5p hsa-miR-6783-3p hsa-miR-6783-5p hsa-miR-6784-3p hsa-miR-6785-5p hsa-miR-6786-3p hsa-miR-6787-3p hsa-miR-6787-5p hsa-miR-6788-3p hsa-miR-6788-5p hsa-miR-6790-3p hsa-miR-6791-3p hsa-miR-6792-3p hsa-miR-6792-5p hsa-miR-6793-3p hsa-miR-6793-5p hsa-miR-6794-3p hsa-miR-6794-5p hsa-miR-6795-3p hsa-miR-6795-5p hsa-miR-6796-3p hsa-miR-6797-3p hsa-miR-6797-5p
hsa-miR-6798-5p hsa-miR-6799-5p hsa-miR-6800-5p hsa-miR-6801-3p hsa-miR-6802-3p hsa-miR-6803-5p hsa-miR-6804-5p hsa-miR-6805-3p hsa-miR-6806-5p hsa-miR-6807-3p hsa-miR-6807-5p hsa-miR-6808-3p hsa-miR-6808-5p hsa-miR-6809-3p hsa-miR-6809-5p hsa-miR-6810-3p hsa-miR-6810-5p hsa-miR-6811-3p hsa-miR-6811-5p hsa-miR-6812-3p hsa-miR-6812-5p hsa-miR-6813-5p hsa-miR-6814-5p hsa-miR-6816-3p hsa-miR-6817-3p
hsa-miR-6817-5p hsa-miR-6818-3p hsa-miR-6818-5p hsa-miR-6819-5p hsa-miR-6821-3p hsa-miR-6821-5p hsa-miR-6822-3p hsa-miR-6823-3p hsa-miR-6823-5p hsa-miR-6824-5p hsa-miR-6825-3p hsa-miR-6825-5p hsa-miR-6826-3p hsa-miR-6826-5p hsa-miR-6827-3p hsa-miR-6827-5p hsa-miR-6828-5p hsa-miR-6829-3p hsa-miR-6829-5p hsa-miR-6830-3p hsa-miR-6831-3p hsa-miR-6831-5p hsa-miR-6832-3p hsa-miR-6832-5p hsa-miR-6833-3p
hsa-miR-6833-5p hsa-miR-6835-3p hsa-miR-6835-5p hsa-miR-6836-3p hsa-miR-6836-5p hsa-miR-6837-5p hsa-miR-6838-5p hsa-miR-6839-3p hsa-miR-6840-3p hsa-miR-6842-5p hsa-miR-6843-3p hsa-miR-6844 hsa-miR-6845-3p hsa-miR-6845-5p hsa-miR-6846-5p hsa-miR-6847-3p hsa-miR-6847-5p hsa-miR-6848-3p hsa-miR-6848-5p hsa-miR-6849-3p hsa-miR-6849-5p hsa-miR-6850-3p hsa-miR-6851-5p hsa-miR-6852-5p hsa-miR-6853-3p
hsa-miR-6853-5p hsa-miR-6855-5p hsa-miR-6856-3p hsa-miR-6856-5p hsa-miR-6857-3p hsa-miR-6857-5p hsa-miR-6858-3p hsa-miR-6858-5p hsa-miR-6859-5p hsa-miR-6860 hsa-miR-6861-3p hsa-miR-6861-5p hsa-miR-6862-3p hsa-miR-6864-3p hsa-miR-6865-3p hsa-miR-6866-3p hsa-miR-6867-3p hsa-miR-6867-5p hsa-miR-6868-3p hsa-miR-6868-5p hsa-miR-6869-5p hsa-miR-6870-3p hsa-miR-6870-5p hsa-miR-6871-3p hsa-miR-6871-5p
hsa-miR-6872-3p hsa-miR-6873-3p hsa-miR-6873-5p hsa-miR-6875-3p hsa-miR-6876-5p hsa-miR-6878-3p hsa-miR-6878-5p hsa-miR-6879-3p hsa-miR-6879-5p hsa-miR-6880-5p hsa-miR-6881-3p hsa-miR-6882-3p hsa-miR-6882-5p hsa-miR-6883-5p hsa-miR-6884-5p hsa-miR-6885-3p hsa-miR-6886-3p hsa-miR-6886-5p hsa-miR-6887-3p hsa-miR-6887-5p hsa-miR-6888-3p hsa-miR-6888-5p hsa-miR-6889-3p hsa-miR-6889-5p hsa-miR-6890-3p
hsa-miR-6890-5p hsa-miR-6891-5p hsa-miR-6892-3p hsa-miR-6892-5p hsa-miR-6893-3p hsa-miR-6893-5p hsa-miR-6894-3p hsa-miR-6894-5p hsa-miR-6895-3p hsa-miR-6895-5p hsa-miR-7-1-3p hsa-miR-7-2-3p hsa-miR-7-5p hsa-miR-708-3p hsa-miR-708-5p hsa-miR-7106-3p hsa-miR-7106-5p hsa-miR-7107-5p hsa-miR-7108-3p hsa-miR-7108-5p hsa-miR-711 hsa-miR-7110-3p hsa-miR-7110-5p hsa-miR-7111-5p hsa-miR-7112-3p
hsa-miR-7113-3p hsa-miR-7114-5p hsa-miR-7150 hsa-miR-7151-3p hsa-miR-7152-5p hsa-miR-7153-5p hsa-miR-7154-3p hsa-miR-7154-5p hsa-miR-7155-3p hsa-miR-7155-5p hsa-miR-7156-3p hsa-miR-7156-5p hsa-miR-7157-3p hsa-miR-7157-5p hsa-miR-7158-3p hsa-miR-7159-3p hsa-miR-7160-3p hsa-miR-7160-5p hsa-miR-7161-3p hsa-miR-7161-5p hsa-miR-7162-5p hsa-miR-744-3p hsa-miR-744-5p hsa-miR-7515 hsa-miR-758-3p
hsa-miR-759 hsa-miR-760 hsa-miR-761 hsa-miR-762 hsa-miR-764 hsa-miR-765 hsa-miR-766-3p hsa-miR-766-5p hsa-miR-767-5p hsa-miR-769-3p hsa-miR-769-5p hsa-miR-770-5p hsa-miR-7703 hsa-miR-7705 hsa-miR-7843-3p hsa-miR-7843-5p hsa-miR-7844-5p hsa-miR-7845-5p hsa-miR-7847-3p hsa-miR-7849-3p hsa-miR-7850-5p hsa-miR-7851-3p hsa-miR-7854-3p hsa-miR-7855-5p hsa-miR-7856-5p
hsa-miR-7977 hsa-miR-802 hsa-miR-8052 hsa-miR-8055 hsa-miR-8056 hsa-miR-8057 hsa-miR-8059 hsa-miR-8060 hsa-miR-8061 hsa-miR-8062 hsa-miR-8063 hsa-miR-8064 hsa-miR-8065 hsa-miR-8066 hsa-miR-8067 hsa-miR-8068 hsa-miR-8069 hsa-miR-8073 hsa-miR-8076 hsa-miR-8080 hsa-miR-8081 hsa-miR-8082 hsa-miR-8083 hsa-miR-8084 hsa-miR-8085
hsa-miR-8086 hsa-miR-8087 hsa-miR-8089 hsa-miR-8485 hsa-miR-873-3p hsa-miR-873-5p hsa-miR-874-5p hsa-miR-876-5p hsa-miR-877-3p hsa-miR-877-5p hsa-miR-885-3p hsa-miR-885-5p hsa-miR-887-5p hsa-miR-888-3p hsa-miR-888-5p hsa-miR-889-3p hsa-miR-889-5p hsa-miR-890 hsa-miR-891a-3p hsa-miR-891a-5p hsa-miR-891b hsa-miR-892b hsa-miR-892c-5p hsa-miR-9-5p hsa-miR-920
hsa-miR-921 hsa-miR-922 hsa-miR-924 hsa-miR-92a-1-5p hsa-miR-92a-2-5p hsa-miR-92a-3p hsa-miR-92b-3p hsa-miR-92b-5p hsa-miR-93-3p hsa-miR-93-5p hsa-miR-935 hsa-miR-936 hsa-miR-937-5p hsa-miR-938 hsa-miR-939-3p hsa-miR-939-5p hsa-miR-940 hsa-miR-941 hsa-miR-942-3p hsa-miR-942-5p hsa-miR-943 hsa-miR-944 hsa-miR-95-5p hsa-miR-96-3p hsa-miR-96-5p
hsa-miR-98-3p hsa-miR-98-5p hsa-miR-99b-3p
